Organism: Rattus norvegicus
Source: miEAA, GO Annotations indirect mature

microRNAs (39):
- rno-let-7a-5p
- rno-let-7d-5p
- rno-let-7e-5p
- rno-miR-127-3p
- rno-miR-132-5p
- rno-miR-133a-5p
- rno-miR-138-5p
- rno-miR-140-5p
- rno-miR-141-3p
- rno-miR-15b-5p
- rno-miR-16-5p
- rno-miR-181a-5p
- rno-miR-182
- rno-miR-187-3p
- rno-miR-18a-5p
- rno-miR-192-5p
- rno-miR-195-5p
- rno-miR-19b-3p
- rno-miR-200a-3p
- rno-miR-200b-3p
- rno-miR-200c-3p
- rno-miR-21-5p
- rno-miR-214-3p
- rno-miR-215
- rno-miR-290
- rno-miR-29a-3p
- rno-miR-29b-1-5p
- rno-miR-30a-5p
- rno-miR-30b-5p
- rno-miR-30c-5p
- rno-miR-338-3p
- rno-miR-34a-5p
- rno-miR-429
- rno-miR-494-3p
- rno-miR-7a-5p
- rno-miR-7b
- rno-miR-93-5p
- rno-miR-98-5p
- rno-miR-9a-5p

microRNA set: nucleolus (GO:0005730)
